extracellular exosome (part 6 of 6)
Homo sapiens, Gene Ontology annotations

A vesicle that is released into the extracellular region by fusion of the limiting endosomal membrane of a multivesicular body with the plasma membrane. Extracellular exosomes, also simply called exosomes, have a diameter of about 40-100 nm.

Identifier: GO:0070062
Synonyms: exosome; extracellular vesicular exosome
Parent terms: is a extracellular vesicle
Aspect: cellular component
Evidence codes: HDA high-throughput direct assay; IBA biological aspect of ancestor; IDA direct assay; IEA electronic annotation; IPI physical interaction; ISS sequence or structural similarity; TAS traceable author statement

Genes annotated directly, continued:
- RRAS: located in, HDA (part of urine) PMID:19056867
- B3GAT3: located in, HDA (part of parotid gland) PMID:19199708
- RBP5: located in, HDA (part of urine) PMID:19056867
- CHL1: located in, HDA PMID:23533145
- H2AC25: located in, HDA PMID:23533145
- NRF1: located in, HDA (part of urine) PMID:19056867
- SLC6A13: located in, HDA (part of urine) PMID:19056867
- MARK3: located in, HDA (part of neural stem cell) PMID:18570454
- CPNE1: located in, HDA (part of basophil cell of pars distalis of adenohypophysis) PMID:20458337; HDA PMID:23533145
- PPIA (peptidylprolyl isomerase A): located in, HDA (part of urine) PMID:19056867; HDA (part of parotid gland) PMID:19199708; HDA (part of basophil cell of pars distalis of adenohypophysis) PMID:20458337; HDA PMID:23533145; 1 more
- C16orf89: located in, HDA (part of urine) PMID:19056867; HDA PMID:23533145
- SH3BGRL: located in, HDA (part of urine) PMID:19056867; HDA (part of basophil cell of pars distalis of adenohypophysis) PMID:20458337
- MNDA: located in, HDA (part of urine) PMID:19056867
- SLC44A1: located in, HDA (part of urine) PMID:19056867; HDA (part of basophil cell of pars distalis of adenohypophysis) PMID:20458337
- DUOX2: located in, HDA (part of parotid gland) PMID:19199708
- FLNA: located in, HDA (part of urine) PMID:19056867; HDA PMID:20458337; HDA (part of basophil cell of pars distalis of adenohypophysis) PMID:20458337; HDA (part of trabecular meshwork cell) PMID:21362503; 1 more
- FAM20C: located in, HDA (part of urine) PMID:19056867; HDA (part of parotid gland) PMID:19199708
- RAB22A (RAB22A, member RAS oncogene family): located in, HDA (part of urine) PMID:19056867; HDA (part of parotid gland) PMID:19199708
- NUTF2: located in, HDA (part of basophil cell of pars distalis of adenohypophysis) PMID:20458337; HDA PMID:23533145
- ATP1A1: located in, HDA (produced by B cell) PMID:12519789; HDA (part of parotid gland) PMID:19199708; HDA (part of basophil cell of pars distalis of adenohypophysis) PMID:20458337
- KLK3 (kallikrein related peptidase 3): located in, HDA PMID:23533145
- TMEM63A: located in, HDA (part of urine) PMID:19056867
- MAN1A2: located in, HDA (part of parotid gland) PMID:19199708
- LAMB1: located in, HDA (part of trabecular meshwork cell) PMID:21362503
- PKHD1: located in, HDA (part of urine) PMID:19056867; ISS; IEA
- MIR10B: located in, IDA (produced by macrophage) PMID:31926946
- IGHG4: located in, HDA PMID:23533145
- ATP6V1B2: located in, HDA (part of urine) PMID:19056867; HDA (part of parotid gland) PMID:19199708; HDA PMID:23533145
- CD48: located in, HDA (part of basophil cell of pars distalis of adenohypophysis) PMID:20458337
- RAN: located in, HDA (part of urine) PMID:19056867; HDA (part of basophil cell of pars distalis of adenohypophysis) PMID:20458337
- UBE2G1: located in, HDA (part of urine) PMID:19056867
- HSPH1: located in, HDA PMID:20458337; HDA (part of basophil cell of pars distalis of adenohypophysis) PMID:20458337
- CKB: located in, HDA (produced by intestinal epithelial cell) PMID:11487543; HDA (part of urine) PMID:19056867; HDA PMID:23533145
- SERPINA7: located in, HDA (part of urine) PMID:19056867; HDA PMID:23533145
- FGG: located in, HDA (part of urine) PMID:19056867; HDA PMID:23533145
- ORM2: located in, HDA PMID:23533145
- POTEJ: located in, HDA PMID:23533145
- ERMN: located in, HDA (part of urine) PMID:19056867
- UBC: located in, HDA PMID:23533145
- C11orf52: located in, HDA (part of urine) PMID:19056867; HDA PMID:23533145
- IL6ST: located in, HDA PMID:23533145
- RAB5C: located in, HDA (part of urine) PMID:19056867; HDA (part of parotid gland) PMID:19199708; HDA (part of basophil cell of pars distalis of adenohypophysis) PMID:20458337; HDA PMID:23533145
- STAU1: located in, HDA (part of parotid gland) PMID:19199708
- MIR3156-2: located in, IDA (produced by macrophage) PMID:31926946
- AGAP2: located in, HDA (part of neural stem cell) PMID:18570454
- IGLC2 (immunoglobulin lambda constant 2): located in, HDA (part of parotid gland) PMID:19199708
- CAPN1: located in, HDA (part of urine) PMID:19056867; HDA (part of parotid gland) PMID:19199708; HDA PMID:23533145
- EYS (EGF-like photoreceptor maintenance factor): located in, HDA (part of urine) PMID:19056867
- HINT1: located in, HDA (part of urine) PMID:19056867; HDA PMID:20458337; HDA (part of basophil cell of pars distalis of adenohypophysis) PMID:20458337
- SLC4A1: located in, HDA (part of urine) PMID:19056867
- PLG: located in, HDA (part of parotid gland) PMID:19199708; HDA PMID:23533145
- LMAN1: located in, HDA (part of parotid gland) PMID:19199708
- PSMA7: located in, HDA (part of basophil cell of pars distalis of adenohypophysis) PMID:20458337; HDA PMID:23533145
- STXBP4: located in, HDA (part of urine) PMID:19056867
- NT5E: located in, HDA (part of urine) PMID:19056867; HDA (part of basophil cell of pars distalis of adenohypophysis) PMID:20458337; HDA (part of trabecular meshwork cell) PMID:21362503; HDA PMID:23533145
- ANGPT1 (angiopoietin 1): located in, HDA (part of parotid gland) PMID:19199708
- SLC2A1: located in, HDA PMID:20458337; HDA (part of basophil cell of pars distalis of adenohypophysis) PMID:20458337
- STX3: located in, HDA (produced by intestinal epithelial cell) PMID:11487543; HDA (part of urine) PMID:19056867
- TNFRSF8: located in, HDA (part of basophil cell of pars distalis of adenohypophysis) PMID:20458337
- RFTN1: located in, HDA (part of basophil cell of pars distalis of adenohypophysis) PMID:20458337
- TSPAN6: located in, HDA (part of urine) PMID:19056867; HDA (part of parotid gland) PMID:19199708; HDA PMID:23533145
- HNRNPA1: located in, HDA (part of basophil cell of pars distalis of adenohypophysis) PMID:20458337
- LCAT: located in, HDA PMID:23533145
- SERPINB1 (serpin family B member 1): located in, HDA (part of urine) PMID:19056867; HDA PMID:23533145
- NAGA: located in, HDA PMID:23533145
- MIR6889: located in, IDA (produced by macrophage) PMID:31926946
- TUBB1: located in, HDA PMID:23533145
- RBP4: located in, HDA (part of urine) PMID:19056867; HDA PMID:23533145
- MIR451A (microRNA 451a): located in, IDA (part of pericardial fluid) PMID:28159509; IDA (produced by macrophage) PMID:31926946
- PKD2: located in, HDA (part of urine) PMID:19056867; IDA PMID:37681898
- IVL (involucrin): located in, HDA (part of parotid gland) PMID:19199708
- GSTK1: located in, HDA (part of parotid gland) PMID:19199708
- ACOT11: located in, HDA (part of urine) PMID:19056867
- SLC22A13: located in, HDA (part of urine) PMID:19056867
- F2: located in, HDA PMID:23533145
- EPS8L1: located in, HDA (part of urine) PMID:19056867; HDA PMID:23533145
- LAMA4: located in, HDA (part of parotid gland) PMID:19199708; HDA (part of trabecular meshwork cell) PMID:21362503
- ALDH1L1 (aldehyde dehydrogenase 1 family member L1): located in, HDA (part of urine) PMID:19056867; HDA PMID:23533145
- PRKRIP1: located in, HDA (part of urine) PMID:19056867
- CRK (CRK proto-oncogene, adaptor protein): located in, HDA (part of urine) PMID:19056867
- H2BC18: located in, HDA (part of urine) PMID:19056867; HDA PMID:20458337; HDA (part of basophil cell of pars distalis of adenohypophysis) PMID:20458337
- SCNN1A: located in, IDA (part of urine) PMID:15326289; IEA
- HSPA4: located in, HDA PMID:20458337; HDA (part of basophil cell of pars distalis of adenohypophysis) PMID:20458337; IDA (part of trophoblast cell) PMID:21276792
- C1orf116: located in, HDA (part of urine) PMID:19056867
- SMO: located in, HDA (part of urine) PMID:19056867; HDA PMID:23533145
- IARS1: located in, HDA (part of basophil cell of pars distalis of adenohypophysis) PMID:20458337
- CHMP6: located in, HDA (part of urine) PMID:19056867; HDA (part of basophil cell of pars distalis of adenohypophysis) PMID:20458337
- DPP3: located in, HDA (part of basophil cell of pars distalis of adenohypophysis) PMID:20458337
- C19orf18: located in, HDA (part of urine) PMID:19056867
- GLA: located in, HDA PMID:23533145
- NEDD4L (NEDD4 like E3 ubiquitin protein ligase): located in, HDA PMID:23533145
- DSC2: located in, HDA (part of urine) PMID:19056867; HDA (part of parotid gland) PMID:19199708; HDA PMID:23533145
- PROS1: located in, HDA PMID:23533145
- WARS1: located in, HDA (part of basophil cell of pars distalis of adenohypophysis) PMID:20458337; HDA PMID:23533145
- PDCD6IP: located in, IDA (part of urine) PMID:15326289; IDA (part of urine) PMID:16501490; HDA (part of urine) PMID:19056867; HDA (part of parotid gland) PMID:19199708; 3 more
- MIR4505: located in, IDA (produced by macrophage) PMID:31926946
- MTNAP1: located in, HDA (part of urine) PMID:19056867
- ALOX15B: located in, HDA PMID:23533145
- ITGAV: located in, HDA (part of urine) PMID:19056867; HDA PMID:20458337; HDA (part of basophil cell of pars distalis of adenohypophysis) PMID:20458337; HDA PMID:23533145
- TACSTD2: located in, HDA (part of parotid gland) PMID:19199708
- HNRNPK: located in, HDA PMID:20458337; HDA (part of basophil cell of pars distalis of adenohypophysis) PMID:20458337; HDA PMID:23533145
- DNAJA1: located in, HDA (part of urine) PMID:19056867; HDA (part of basophil cell of pars distalis of adenohypophysis) PMID:20458337
- PSMB4: located in, HDA (part of basophil cell of pars distalis of adenohypophysis) PMID:20458337
- SECTM1: located in, HDA (part of urine) PMID:19056867; HDA PMID:23533145
- THRAP3: located in, HDA (part of neural stem cell) PMID:18570454
- PTPA (protein phosphatase 2 phosphatase activator): located in, HDA PMID:23533145
- MIR193B: located in, IDA (part of blood plasma; part of cerebrospinal fluid) PMID:25119742
- BCR: located in, HDA (part of urine) PMID:19056867
- THBS1: located in, HDA (part of urine) PMID:19056867; HDA (part of parotid gland) PMID:19199708; HDA (part of trabecular meshwork cell) PMID:21362503; HDA PMID:23533145
- PSMD2: located in, HDA (part of basophil cell of pars distalis of adenohypophysis) PMID:20458337
- OSBPL1A: located in, HDA (part of urine) PMID:19056867
- FAM151A (family with sequence similarity 151 member A): located in, HDA (part of urine) PMID:19056867; HDA PMID:23533145
- AP1M1: located in, HDA (part of urine) PMID:19056867
- ALDH8A1: located in, HDA (part of urine) PMID:19056867
- PEBP4: located in, HDA PMID:23533145
- KRT77: located in, HDA PMID:23533145
- LAMTOR1: located in, HDA (part of urine) PMID:19056867
- ACOT7: located in, HDA (part of urine) PMID:19056867
- PXDN (peroxidasin): located in, HDA PMID:23533145
- AKR1C1: located in, HDA PMID:23533145
- QPCT: located in, HDA PMID:23533145
- CNDP2 (carnosine dipeptidase 2): located in, HDA (part of urine) PMID:19056867; HDA (part of basophil cell of pars distalis of adenohypophysis) PMID:20458337; HDA PMID:23533145
- GAS6 (growth arrest specific 6): located in, HDA PMID:23533145
- ARPC4: located in, HDA (part of urine) PMID:19056867; HDA (part of basophil cell of pars distalis of adenohypophysis) PMID:20458337
- MIR342: located in, IDA (produced by macrophage) PMID:31926946
- MUC5B: located in, HDA PMID:23533145
- AOX1 (aldehyde oxidase 1): located in, HDA (part of urine) PMID:19056867
- BAIAP2L1: located in, HDA (part of urine) PMID:19056867; HDA PMID:23533145
- C1GALT1C1: located in, HDA (part of parotid gland) PMID:19199708
- CSE1L: located in, HDA (part of urine) PMID:19056867; HDA (part of basophil cell of pars distalis of adenohypophysis) PMID:20458337
- ATP6V1F: located in, HDA (part of urine) PMID:19056867; HDA (part of parotid gland) PMID:19199708
- KIFC3: located in, HDA (part of urine) PMID:19056867
- GBA1: located in, HDA PMID:23533145
- FH: located in, HDA PMID:20458337; HDA (part of basophil cell of pars distalis of adenohypophysis) PMID:20458337
- UBASH3A: located in, HDA (part of neural stem cell) PMID:18570454
- NPNT: located in, HDA (part of parotid gland) PMID:19199708
- MIR6797: located in, IDA (produced by macrophage) PMID:31926946
- GBE1: located in, HDA (part of urine) PMID:19056867; HDA PMID:23533145
- MYL6B: located in, HDA PMID:23533145
- AUP1 (AUP1 lipid droplet regulating VLDL assembly factor): located in, HDA (part of neural stem cell) PMID:18570454
- RAB3GAP1: located in, HDA (part of urine) PMID:19056867
- ST13: located in, HDA (part of urine) PMID:19056867; HDA PMID:20458337; HDA (part of basophil cell of pars distalis of adenohypophysis) PMID:20458337
- DCXR: located in, HDA (part of urine) PMID:19056867; HDA PMID:23533145
- CRYZ: located in, HDA (part of urine) PMID:19056867; HDA (part of basophil cell of pars distalis of adenohypophysis) PMID:20458337; HDA PMID:23533145
- ABCB11 (ATP binding cassette subfamily B member 11): located in, HDA (part of urine) PMID:19056867
- CSPG4 (chondroitin sulfate proteoglycan 4): located in, HDA PMID:23533145
- VIM (vimentin): located in, HDA (part of basophil cell of pars distalis of adenohypophysis) PMID:20458337; HDA (part of trabecular meshwork cell) PMID:21362503
- CARMIL1: located in, HDA (part of parotid gland) PMID:19199708
- SLC26A4: located in, HDA (part of urine) PMID:19056867; IDA (part of urine) PMID:21082674
- GPM6A: located in, HDA (part of urine) PMID:19056867
- CAPNS1: located in, HDA (part of parotid gland) PMID:19199708
- IL1RN (interleukin 1 receptor antagonist): located in, HDA (part of urine) PMID:19056867
- UPB1: located in, HDA (part of urine) PMID:19056867
- SOD3: located in, HDA PMID:23533145
- SLC13A2: located in, HDA (part of urine) PMID:19056867
- GPLD1: located in, HDA PMID:23533145
- GM2A: located in, HDA (part of urine) PMID:19056867; HDA PMID:23533145
- KCNG2: located in, HDA (part of urine) PMID:19056867
- SLC44A4 (solute carrier family 44 member 4): located in, HDA (part of urine) PMID:19056867; HDA PMID:23533145
- FCGR3A: located in, HDA PMID:23533145
- SAFB2: located in, HDA (part of neural stem cell) PMID:18570454
- SEMG1: located in, HDA PMID:23533145
- DNM3: located in, HDA PMID:23533145
- CUBN: located in, HDA (part of urine) PMID:19056867; IDA (part of urine) PMID:21082674; HDA PMID:23533145
- PTPRG: located in, HDA PMID:23533145
- TNXA: located in, HDA PMID:23533145
- SYNGR2: located in, HDA (part of basophil cell of pars distalis of adenohypophysis) PMID:20458337
- AHSG: located in, HDA (part of urine) PMID:19056867; HDA PMID:23533145
- ATP2B1: located in, HDA (part of basophil cell of pars distalis of adenohypophysis) PMID:20458337
- ACTR1A: located in, HDA (part of urine) PMID:19056867; HDA PMID:23533145
- GNAI1 (G protein subunit alpha i1): located in, HDA (part of urine) PMID:19056867
- PPIC: located in, HDA PMID:23533145
- NIBAN1: located in, HDA (part of parotid gland) PMID:19199708; HDA PMID:23533145
- SLC36A2: located in, HDA (part of urine) PMID:19056867
- MIRLET7A1: located in, IDA (produced by macrophage) PMID:31926946
- LCP1 (lymphocyte cytosolic protein 1): located in, HDA (part of urine) PMID:19056867; HDA (part of basophil cell of pars distalis of adenohypophysis) PMID:20458337; HDA PMID:23533145
- SLC27A2: located in, HDA (part of urine) PMID:19056867
- STK11: located in, HDA (part of urine) PMID:19056867
- PDE8A: located in, HDA (part of urine) PMID:19056867
- ANXA4 (annexin A4): located in, HDA (part of urine) PMID:19056867; HDA (part of parotid gland) PMID:19199708; HDA (part of basophil cell of pars distalis of adenohypophysis) PMID:20458337; HDA PMID:23533145
- PTPRD: located in, HDA PMID:23533145
- EPHX2: located in, HDA (part of urine) PMID:19056867; HDA PMID:23533145
- CDH16: located in, HDA PMID:23533145
- PABPC3: located in, HDA PMID:23533145
- EDIL3: located in, HDA (part of trabecular meshwork cell) PMID:21362503
- CRNN: located in, HDA (part of urine) PMID:19056867; HDA (part of parotid gland) PMID:19199708
- B4GALT1: located in, HDA (part of urine) PMID:19056867; HDA (part of parotid gland) PMID:19199708; HDA PMID:23533145
- RHOB: located in, HDA (part of urine) PMID:19056867
- GMDS: located in, HDA (part of parotid gland) PMID:19199708
- SMC2: located in, HDA (part of urine) PMID:19056867
- LUZP1: located in, HDA (part of neural stem cell) PMID:18570454
- STAMBP: located in, HDA (part of urine) PMID:19056867; HDA PMID:23533145
- PSAP: located in, HDA (part of urine) PMID:19056867; HDA PMID:23533145
- EIF6: located in, HDA (part of urine) PMID:19056867; HDA PMID:23533145
- ENPP6: located in, HDA (part of urine) PMID:19056867
- ARPC1A: located in, HDA (part of urine) PMID:19056867
- PPT1: located in, HDA PMID:23533145
- PLCD1 (phospholipase C delta 1): located in, HDA (part of urine) PMID:19056867
- ARSL: located in, HDA (part of urine) PMID:19056867
- DDX3X: located in, HDA (part of urine) PMID:19056867; HDA (part of parotid gland) PMID:19199708; HDA (part of basophil cell of pars distalis of adenohypophysis) PMID:20458337
- FAM20A: located in, HDA (part of parotid gland) PMID:19199708
- TEX14: located in, HDA (part of neural stem cell) PMID:18570454
- NPEPPSP1: located in, HDA PMID:23533145
- CTSF (cathepsin F): located in, HDA (part of neural stem cell) PMID:18570454
- LGALS3BP (galectin 3 binding protein): located in, HDA (part of urine) PMID:19056867; HDA (part of parotid gland) PMID:19199708; HDA (part of trabecular meshwork cell) PMID:21362503; HDA PMID:23533145
- DOCK10: located in, HDA (part of basophil cell of pars distalis of adenohypophysis) PMID:20458337
- HSPA1B: located in, HDA PMID:19199708; HDA PMID:20458337; HDA PMID:23533145
- KRT7: located in, HDA PMID:23533145
- PPIAL4A: located in, HDA PMID:23533145
- TNXB: located in, HDA PMID:23533145
- DES: located in, HDA PMID:23533145
- P4HB: located in, HDA (part of parotid gland) PMID:19199708
- SERPINE1: located in, IDA (part of trophoblast cell) PMID:21276792
- AFM: located in, HDA PMID:23533145
- RPS15A: located in, HDA (part of basophil cell of pars distalis of adenohypophysis) PMID:20458337
- HSPA1A: located in, HDA (part of parotid gland) PMID:19199708; HDA PMID:20458337; HDA (part of basophil cell of pars distalis of adenohypophysis) PMID:20458337; HDA PMID:23533145
- ADGRG2: located in, HDA (part of parotid gland) PMID:19199708
- SLC23A1: located in, HDA (part of urine) PMID:19056867
- HSPB1: located in, HDA (part of urine) PMID:19056867; HDA (part of parotid gland) PMID:19199708; HDA PMID:23533145
- MIR30D: located in, IDA (produced by macrophage) PMID:31926946
- SOD2: located in, HDA PMID:23533145
- ADGRE5: located in, HDA (part of basophil cell of pars distalis of adenohypophysis) PMID:20458337
- FGB: located in, HDA PMID:23533145
- HSPG2: located in, HDA (part of urine) PMID:19056867; HDA (part of parotid gland) PMID:19199708; HDA (part of trabecular meshwork cell) PMID:21362503; HDA PMID:23533145
- MPI: located in, HDA PMID:23533145
- CYFIP1: located in, HDA (part of basophil cell of pars distalis of adenohypophysis) PMID:20458337; HDA PMID:23533145
- PLS1: located in, HDA (part of urine) PMID:19056867
- HEBP2: located in, HDA (part of urine) PMID:19056867
- ANO6: located in, HDA (part of urine) PMID:19056867; HDA (part of parotid gland) PMID:19199708; HDA (part of basophil cell of pars distalis of adenohypophysis) PMID:20458337; HDA PMID:23533145
- GALK1: located in, HDA (part of urine) PMID:19056867
- GMPPA (GDP-mannose pyrophosphorylase A): located in, HDA PMID:23533145
- TUBB6: located in, HDA (part of urine) PMID:19056867; HDA PMID:23533145
- MYOF: located in, HDA (part of urine) PMID:19056867; HDA (part of trabecular meshwork cell) PMID:21362503; HDA PMID:23533145
- DDX19B: located in, HDA (part of urine) PMID:19056867
- CETP: located in, HDA (part of urine) PMID:19056867; HDA PMID:23533145
- MIR146A: located in, IDA (produced by blood vessel endothelial cell) PMID:23619365; IDA (produced by macrophage) PMID:31926946; ISS (produced by microglial cell; part of cellular response to lipopolysaccharide)
- IGKV2D-28: located in, HDA (part of parotid gland) PMID:19199708; HDA PMID:23533145
- PSMA3: located in, HDA (part of urine) PMID:19056867; HDA (part of basophil cell of pars distalis of adenohypophysis) PMID:20458337
- SLC5A10: located in, HDA (part of urine) PMID:19056867; HDA PMID:23533145
- S100A10: located in, HDA (part of urine) PMID:19056867
- TEKTL1: located in, HDA (part of urine) PMID:19056867
- PSMD7: located in, HDA (part of basophil cell of pars distalis of adenohypophysis) PMID:20458337
- CCT7: located in, HDA (part of basophil cell of pars distalis of adenohypophysis) PMID:20458337
- ACSM1: located in, HDA (part of urine) PMID:19056867
- CDH1: located in, HDA PMID:23533145
- MIR30C1: located in, IDA (produced by macrophage) PMID:31926946
- MIR6515: located in, IDA (produced by macrophage) PMID:31926946
- NAPSA: located in, HDA (part of urine) PMID:19056867; HDA PMID:23533145
- SND1: located in, HDA (part of basophil cell of pars distalis of adenohypophysis) PMID:20458337
- UBXN6: located in, HDA (part of urine) PMID:19056867
- TAX1BP1: located in, HDA (part of neural stem cell) PMID:18570454
- CAT: located in, HDA PMID:23533145
- IQCB1: located in, HDA (part of neural stem cell) PMID:18570454
- SPINT1: located in, HDA PMID:23533145
- CCT8: located in, HDA (part of urine) PMID:19056867; HDA (part of basophil cell of pars distalis of adenohypophysis) PMID:20458337
- ACTBL2 (actin beta like 2): located in, HDA (part of urine) PMID:19056867
- SERPINA1: located in, HDA (part of urine) PMID:19056867; HDA PMID:23533145
- IMPDH2: located in, HDA PMID:20458337; HDA (part of basophil cell of pars distalis of adenohypophysis) PMID:20458337
- NIT2: located in, HDA (part of urine) PMID:19056867
- NCCRP1: located in, HDA (part of urine) PMID:19056867; HDA (part of parotid gland) PMID:19199708
- JUP: located in, HDA (part of urine) PMID:19056867
- RPL24: located in, HDA (part of basophil cell of pars distalis of adenohypophysis) PMID:20458337
- FN1: located in, HDA (part of urine) PMID:19056867; IDA (part of trophoblast cell) PMID:21276792; HDA PMID:23533145
- PRKAR2A: located in, HDA (part of urine) PMID:19056867; HDA PMID:20458337; HDA (part of basophil cell of pars distalis of adenohypophysis) PMID:20458337; HDA PMID:23533145
- RPL35A (ribosomal protein L35a): located in, HDA (part of basophil cell of pars distalis of adenohypophysis) PMID:20458337
- GK2: located in, HDA (part of urine) PMID:19056867
- SEMG2: located in, HDA PMID:23533145
- SGSH: located in, HDA PMID:23533145
- FAT4: located in, HDA PMID:23533145
- KRT33B: located in, HDA PMID:23533145
- PRKCI: located in, HDA (part of urine) PMID:19056867
- GATM: located in, HDA PMID:23533145
- PABPC1: located in, HDA PMID:23533145
- PDZK1: located in, HDA (part of urine) PMID:19056867
- NCOA3: located in, HDA (part of neural stem cell) PMID:18570454
- HSPA5: located in, HDA (part of urine) PMID:19056867; HDA (part of parotid gland) PMID:19199708; HDA PMID:20458337; HDA (part of basophil cell of pars distalis of adenohypophysis) PMID:20458337
- H3-4 (H3.4 histone, cluster member): located in, HDA PMID:20458337; HDA (part of basophil cell of pars distalis of adenohypophysis) PMID:20458337
- RPL37A: located in, HDA (part of basophil cell of pars distalis of adenohypophysis) PMID:20458337
- ARHGAP23: located in, HDA (part of parotid gland) PMID:19199708
- CYBRD1: located in, HDA (part of urine) PMID:19056867
- BKGD: located in, HDA (part of urine) PMID:19056867; HDA PMID:23533145
- MUC5AC (mucin 5AC, oligomeric mucus/gel-forming): located in, HDA (part of parotid gland) PMID:19199708
- P3H1 (prolyl 3-hydroxylase 1): located in, HDA (part of urine) PMID:19056867
- PAPPA2: located in, HDA PMID:23533145
- CFH: located in, HDA PMID:23533145
- IGHV3-9: located in, HDA PMID:23533145
- CCDC180: located in, HDA (part of urine) PMID:19056867
- BPIFB1: located in, HDA (part of urine) PMID:19056867; HDA (part of parotid gland) PMID:19199708
- ACLY: located in, HDA (part of urine) PMID:19056867; HDA (part of basophil cell of pars distalis of adenohypophysis) PMID:20458337; HDA PMID:23533145
- RAB5B: located in, IDA (part of urine) PMID:15326289; HDA (part of urine) PMID:19056867; HDA (part of basophil cell of pars distalis of adenohypophysis) PMID:20458337; HDA PMID:23533145
- SUCNR1: located in, HDA (part of urine) PMID:19056867
- CLIC6: located in, HDA (part of urine) PMID:19056867
- HPR: located in, HDA PMID:23533145
- THY1: located in, HDA (part of urine) PMID:19056867; HDA PMID:23533145
- TYK2: located in, HDA (part of basophil cell of pars distalis of adenohypophysis) PMID:20458337
- S100A9 (S100 calcium binding protein A9): located in, HDA (part of urine) PMID:19056867; HDA (part of parotid gland) PMID:19199708; HDA PMID:23533145
- COL6A3: located in, HDA (part of urine) PMID:19056867; HDA PMID:23533145
- KLK11: located in, HDA PMID:23533145
- ANPEP: located in, IDA (part of urine) PMID:15326289; HDA (part of urine) PMID:19056867; HDA (part of parotid gland) PMID:19199708; IDA (part of urine) PMID:21082674; 1 more
- CFI: located in, HDA (part of urine) PMID:19056867; HDA PMID:23533145
- TMC4: located in, HDA PMID:23533145
- PRDX6: located in, HDA (part of urine) PMID:19056867; HDA (part of basophil cell of pars distalis of adenohypophysis) PMID:20458337; HDA PMID:23533145
- RALA: located in, HDA (part of urine) PMID:19056867; HDA (part of parotid gland) PMID:19199708; HDA (part of basophil cell of pars distalis of adenohypophysis) PMID:20458337; HDA PMID:23533145
- SLC44A2: located in, HDA (part of urine) PMID:19056867; HDA (part of basophil cell of pars distalis of adenohypophysis) PMID:20458337; HDA PMID:23533145
- ROBO4: located in, HDA PMID:23533145
- PDIA6: located in, HDA (part of basophil cell of pars distalis of adenohypophysis) PMID:20458337
- CLN5: located in, HDA PMID:23533145
- MIR208A: located in, IDA (part of pericardial fluid) PMID:28159509
- G6PD: located in, HDA (part of urine) PMID:19056867; HDA PMID:23533145
- IQGAP2: located in, HDA (part of urine) PMID:19056867
- MIR6800: located in, IDA (produced by macrophage) PMID:31926946
- HSPA9: located in, HDA PMID:20458337; HDA (part of basophil cell of pars distalis of adenohypophysis) PMID:20458337
- COMP (cartilage oligomeric matrix protein): located in, HDA PMID:23533145
- RAC3: located in, HDA PMID:23533145
- FUT2: located in, HDA (part of parotid gland) PMID:19199708
- RPS2: located in, HDA (part of basophil cell of pars distalis of adenohypophysis) PMID:20458337
- SAMM50 (SAMM50 sorting and assembly machinery component): located in, HDA (part of urine) PMID:19056867
- CST5: located in, HDA (part of parotid gland) PMID:19199708
- TPT1: located in, HDA PMID:23533145
- RBMX: located in, IDA PMID:18445477
- ALB: located in, HDA (part of urine) PMID:19056867; HDA (part of basophil cell of pars distalis of adenohypophysis) PMID:20458337; IDA (part of trophoblast cell) PMID:21276792; HDA (part of trabecular meshwork cell) PMID:21362503; 1 more
- FGA: located in, HDA (part of urine) PMID:19056867; HDA PMID:23533145
- STK25: located in, HDA PMID:23533145
- OR11L1: located in, HDA (part of urine) PMID:19056867
- CD46: located in, HDA (part of basophil cell of pars distalis of adenohypophysis) PMID:20458337
- UGDH: located in, HDA PMID:23533145
- ATP6V1C1 (ATPase H+ transporting V1 subunit C1): located in, HDA (part of urine) PMID:19056867
- PEF1: located in, HDA (part of urine) PMID:19056867; HDA (part of basophil cell of pars distalis of adenohypophysis) PMID:20458337; HDA PMID:23533145
- NHERF2: located in, HDA (part of urine) PMID:19056867; HDA PMID:23533145
- RAB8A: located in, HDA (part of urine) PMID:19056867; HDA (part of basophil cell of pars distalis of adenohypophysis) PMID:20458337
- RHOJ (ras homolog family member J): located in, HDA PMID:23533145
- ST13P4: located in, HDA (part of basophil cell of pars distalis of adenohypophysis) PMID:20458337
- HLA-E: located in, HDA PMID:20458337; HDA (part of basophil cell of pars distalis of adenohypophysis) PMID:20458337
- VIL1 (villin 1): located in, HDA (part of urine) PMID:19056867
- SYTL1: located in, HDA PMID:23533145
- STXBP2: located in, HDA (produced by intestinal epithelial cell) PMID:11487543; HDA (part of urine) PMID:19056867; HDA PMID:23533145
- GSTCD: located in, HDA (part of urine) PMID:19056867
- ST3GAL1: located in, HDA (part of parotid gland) PMID:19199708
- VAMP7: located in, HDA (part of urine) PMID:19056867
- GPC1: located in, HDA (part of parotid gland) PMID:19199708
- C7: located in, HDA PMID:23533145
- CDC37: located in, HDA (part of basophil cell of pars distalis of adenohypophysis) PMID:20458337
- RAB9A: located in, HDA (part of basophil cell of pars distalis of adenohypophysis) PMID:20458337
- PYGL: located in, HDA PMID:23533145
- IGSF8: located in, HDA (part of parotid gland) PMID:19199708; HDA PMID:20458337; HDA (part of basophil cell of pars distalis of adenohypophysis) PMID:20458337
- ITGA3: located in, HDA (part of urine) PMID:19056867
- SLC26A2: located in, HDA PMID:23533145
- PI15: located in, HDA PMID:23533145
- GSN: located in, HDA (part of urine) PMID:19056867; HDA (part of parotid gland) PMID:19199708; HDA PMID:20458337; HDA (part of basophil cell of pars distalis of adenohypophysis) PMID:20458337; 2 more
- DSTN: located in, HDA (part of urine) PMID:19056867

Genes annotated directly: located in, TAS (10):
- MAP1LC3B (microtubule associated protein 1 light chain 3 beta)
- WLS (Wnt ligand secretion mediator)
- WNT1 (Wnt family member 1)
- WNT3 (Wnt family member 3)
- WNT3A (Wnt family member 3A)
- WNT4 (Wnt family member 4)
- WNT5A (Wnt family member 5A)
- WNT6 (Wnt family member 6)
- WNT7A (Wnt family member 7A)
- WNT7B (Wnt family member 7B)

Shown not to apply (2):
- ARRDC1 : located in, IDA PMID:22315426
- CANX : located in, IDA PMID:21235781

Complexes and other annotated entities (3):
- Hexasome complex: located in, IPI PMID:37384673
- hsa-miR-155-5p: located in, IDA (produced by macrophage) PMID:31926946
- hsa-miR-7641: located in, IDA (produced by macrophage) PMID:31926946
